Organism: Mus musculus
Source: Gene Ontology annotations
Aspect: biological process
Evidence codes: IEA electronic annotation; IEP expression pattern; IMP mutant phenotype

Genes annotated directly (8):
- Cdon (cell adhesion associated, oncogene regulated): acts upstream of or within, IMP PMID:19754878
- Hipk1 (homeodomain interacting protein kinase 1): involved in, IMP PMID:20579985
- Hipk2 (homeodomain interacting protein kinase 2): involved in, IMP PMID:20579985
- Lhx1 (LIM homeobox protein 1): involved in, IMP PMID:18094249
- Lrp6 (low density lipoprotein receptor-related protein 6): acts upstream of or within, IMP PMID:19653321
- Prox1 (prospero homeobox 1): involved in, IEP PMID:12692551; IEA
- Prox2 (prospero homeobox 2): involved in, IEA
- Rbp4 (retinol binding protein 4, plasma): involved in, IMP PMID:10469643

GO term: embryonic retina morphogenesis in camera-type eye
The process in which the anatomical structure of the retina is generated and organized in a camera-type eye during the embryonic life stage.
Identifier: GO:0060059
Parent terms: is a embryonic morphogenesis; part of retina morphogenesis in camera-type eye
